Disease: Pulmonary Atresia
Species: Rattus norvegicus
Database: Rat Genome Database disease ontology annotations
Description: A congenital heart defect characterized by the narrowing or complete absence of the opening between the RIGHT VENTRICLE and the PULMONARY ARTERY. Lacking a normal PULMONARY VALVE, unoxygenated blood in the right ventricle can not be effectively pumped into the lung for oxygenation. Clinical features include rapid breathing, CYANOSIS, right ventricle atrophy, and abnormal heart sounds (HEART MURMURS).
Identifier: DOID:9007098
Synonyms: Pulmonary Artery Atresia; Pulmonary Atresias; Pulmonary Valve Atresia; Pulmonary Valve Atresias
Parent terms: is a heart valve disease; is a Vascular Malformations
Child terms with annotated genes: Pulmonary Atresia with Intact Ventricular Septum (1)
Evidence codes: ISO sequence orthology

Genes annotated directly (10):
- Ttc7a (tetratricopeptide repeat domain 7A): ISO from ClinVar PMID:25741868
- Gata4 (GATA binding protein 4): ISO from ClinVar PMID:18055909
- Dnah5 (dynein, axonemal, heavy chain 5): ISO from ClinVar PMID:11788826
- Dnaaf1 (dynein, axonemal, assembly factor 1): ISO from ClinVar PMID:16199547
- Lztr1 (leucine zipper like post translational regulator 1): ISO from ClinVar PMID:25741868
- Pkd1l1 (polycystin 1 like 1, transient receptor potential channel interacting): ISO from ClinVar PMID:25741868
- Setd5 (SET domain containing 5): ISO from ClinVar PMID:25741868
- Kmt2d (lysine methyltransferase 2D): ISO from ClinVar PMID:20711175
- Nodal (nodal growth differentiation factor): susceptibility, ISO PMID:19064609
- Chd7 (chromodomain helicase DNA binding protein 7): ISO from ClinVar PMID:25741868

Genes annotated directly: ISO from ClinVar (14):
- Arhgap5 (Rho GTPase activating protein 5)
- Bclaf1 (BCL2-associated transcription factor 1)
- Ccdc40 (coiled-coil domain 40 molecular ruler complex subunit)
- Cdc27 (cell division cycle 27)
- Cfap300 (cilia and flagella associated protein 300)
- Cfap46 (cilia and flagella associated protein 46)
- Cfap53 (cilia and flagella associated protein 53)
- Cnn2 (calponin 2)
- Ctbp2 (C-terminal binding protein 2)
- Frg1 (FSHD region gene 1)
- Nup153 (nucleoporin 153)
- Odad4 (outer dynein arm docking complex subunit 4)
- Pabpc1 (poly(A) binding protein, cytoplasmic 1)
- RT1-Db1 (RT1 class II, locus Db1)

Further genes annotated to more specific terms (1):
Tpm1
